microRNA set: GO0006307 dna dealkylation involved in dna repair
Species: Homo sapiens
Database: miEAA, miRWalk GO mature

microRNAs (12):
- hsa-let-7b-5p
- hsa-miR-425-5p
- hsa-miR-16-5p
- hsa-miR-98-5p
- hsa-miR-124-3p
- hsa-miR-1226-3p
- hsa-miR-93-5p
- hsa-miR-92a-3p
- hsa-miR-30a-5p
- hsa-let-7f-5p
- hsa-let-7a-5p
- hsa-miR-181d-5p
